# miR-24-3p (seed GGCUCAG)

Organism: Homo sapiens
Source: TargetScanHuman 8.0
Method: default predictions from seed matches in 3' UTRs; a lower score predicts stronger repression

Members: hsa-miR-24-3p UGGCUCAGUUCAGCAGGAACAG

Cumulative weighted context++ score -0.4 or lower (118):
ABCB9, AC005003.1, ACVR1B, ADD2, AGPAT3, AMOTL2, APBA1, ATG4A, ATP1B2, AVL9, BBC3, BCL2L11, BHLHE22, BLOC1S3, C17orf100, C8orf58, CCDC134, CCDC85C, CCNI2, CCT3, CDC14A, CDKN1B, CITED4, CLMP, CYB561D1,
DALRD3, DENND10, DNAJB12, DNAL4, EDA2R, ENTPD6, FAM78B, FASLG, FBXW4, FGF11, FST, GBA2, GNE, GPAT3, GUCD1, H2AX, HEG1, HNF1B, HNRNPA1, IFFO2, IFNG, IL1A, IRF1, ISM2, KCNK2,
KCTD21, KLF8, KLHL3, LAMB3, LIMD2, LIPT2, LMBR1L, MANBAL, MARCKSL1, MBD6, MIDN, MIX23, MLEC, MNT, MRPL34, MRPL4, NDST1, NEFM, NFASC, NFXL1, PDGFRB, PER2, PIM2, PLOD2, POLR3D,
POPDC1, PRKCH, PROX2, PRSS8, RAB3IL1, RAB4B, RAP1A, RAP1B, RAP2C, RASD2, REEP2, RHBDL1, RNF138, RNF2, RPL36, RUBCN, SCAMP5, SCML1, SERTAD1, SIRPA, SLC12A6, SLC19A2, SNN, SSR1, STC2,
STRADB, STX5, TMEM161B, TMEM92, TNFRSF19, TNFSF9, TOP1, TRIM55, TRPC4AP, TSC22D2, TSPAN14, TTC9C, UCK1, UGCG, VCPIP1, VXN, WNT8B, ZNF654

Score from -0.4 to -0.2 (262):
AARS2, ABHD2, ACSL6, ADCYAP1R1, ADD3, ADM, AL590822.1, ANGPT4, ANKRD65, AP1M2, APPL2, ARHGEF5, ARID5B, ARK2C, ATAD2B, ATXN7L3, ATXN7L3B, B3GNT1, BCL2L2, BEST4, BET1L, BMP8B, BZW1, C12orf43, C6orf47,
CACHD1, CAMK2B, CCDC117, CCDC160, CCDC74A, CCL4, CCL4L1, CD164L2, CD28, CDH7, CDKN1C, CDV3, CDX2, CHI3L1, CHMP7, CLTCL1, CMTM4, CNN2, CNOT6, CREBL2, CSF1R, CSK, DAZAP1, DBNL, DCAF11,
DCAF16, DEDD, DENND2C, DENND4B, DHX33, DIO3, DLGAP4, DMRTA2, DNAH10OS, DND1, DUSP16, DUSP8, DYRK2, EBF2, EDA, ELF3, ELL, ERBB3, ETS1, FADS6, FAM168B, FANCE, FBXO24, FCGRT, FGFBP3,
FOXN1, FSAF1, FSCN1, FURIN, GABBR2, GABRA4, GAL3ST3, GBA1, GBX2, GDF11, GPR61, GRAMD1B, GRINA, GRIP1, HAS3, HAUS5, HOXC12, HRH1, HSPBAP1, HTRA3, IL21R, INAVA, INSIG1, IQGAP1, KCNIP1,
KCNJ2, KCNK6, KDM5A, KLC2, KLF6, KLHL1, KMT5C, KNSTRN, KPNA3, LAMTOR4, LIMD1, LIMK2, LINC02912, LOX, LRCH3, LRFN2, LRRC58, LUC7L, LYRM1, MAFG, MAPK14, MAPK7, MARK4, MATR3, MBNL3,
MBOAT1, MBTPS2, MED22, MEIS2, MEOX1, MIA3, MMS19, MOB3C, MRC2, MTHFR, MTMR14, MXI1, MYO18A, MYPN, NAGA, NAIF1, NCKAP5L, NDRG4, NEK4, NEUROD1, NHERF1, NIPSNAP1, NPTX1, NR5A1, NREP,
NRP1, NSD2, OGT, OTUD5, PAK4, PAQR3, PCDH10, PDGFRA, PDP2, PEA15, PER1, PHF7, PIGG, PIGS, PIK3R3, PIM1, PLA2G2C, PLCL2, PLEKHH2, PLK3, PNPO, POMGNT1, PRKRIP1, PROX1, PSKH1,
PTGER4, PTPN9, PTPRD, PTPRF, PURA, PXK, QTMAN, RAB11FIP1, RAB15, RAB37, RAB5B, RAB8A, RANBP10, RAP2A, RASA1, RBBP4, RBM27, RCN3, REEP1, RMI2, RNF11, RNF150, RNF40, RPS6KB1, RSBN1L,
S1PR1, SAMD10, SCARB1, SELENON, SEMA4A, SEMA4B, SEMA4G, SERPINH1, SESN1, SIAH3, SLC16A2, SLC23A3, SLC26A10P, SLC4A1, SLC5A6, SLC68A1, SMAGP, SMYD5, SNCAIP, SNTB1, SNX27, SOST, SOX7, SP6, SSTR1,
ST3GAL1, STX17, STX6, SZT2, TAF7L, TBC1D22B, TCF7, TEDC2, TMED8, TMEM115, TMEM121B, TMEM165, TMEM178B, TMEM216, TRMT10B, TSPAN33, TTC17, TYRO3, UCP2, UQCC1, USP2, VGLL3, VPS28, VSTM4, VTI1A,
WNK2, WNT4, YBX2, YOD1, ZBTB44, ZNF217, ZNF395, ZNF572, ZNF697, ZNF740, ZXDA, ZXDB

Score weaker than -0.2, or not scored (380):
AGFG2, G6PD, GAB2, ARHGAP31, CACNA1E, DDN, EML4, NEK6, SOCS4, POLR3H, HRK, NUDT3, TCERG1, LYVE1, RAD54L2, ARHGAP44, ATP6V0A2, ADCY9, SOCS6, MDGA1, UBE2K, PDE3A, ARID2, SLC41A1, CCN4,
ZDHHC14, PCDH17, BTAF1, PMEPA1, NWD2, TENT5A, CRY2, FAM107B, EML6, SFXN5, SRRM3, KIAA1549L, DLC1, ZCCHC24, RBP4, LARP1, PLXDC2, BSN, LSM10, ATF7IP, VASH1, IL2RB, FGFR3, TMEM151B, FYB2,
IGFN1, RER1, COMMD10, ETNK1, RIMS2, CASTOR2, DTNA, KIAA1614, GK5, PEX19, MED13, GTPBP1, CHIC1, ARHGAP26, SEMA6C, BMF, FAM78A, MMAB, MRTFB, XKR4, RARG, PHC1, MAGI1, FAM149B1, HIC1,
MATN3, ADAM19, DHX30, ACACB, DCBLD2, MMP14, MGAT4A, SMARCD1, PIK3IP1, HAP1, SEMA7A, FBXL19, PURB, ZNF24, ATP2A2, KHNYN, SHROOM2, NEMP2, FREM2, GALNT10, IGFBP5, MYLK, SZRD1, RALY, MAPKBP1,
RC3H1, LHFPL2, MCTP2, UTP25, SKIDA1, GSK3B, ZMAT3, IPMK, SPIN1, NFAT5, SLC7A6OS, CCDC171, SCRT2, DLL1, WAPL, ARHGAP19, TAOK1, XYLT1, B3GALT5, COMTD1, PPIL6, NPAT, EVX1, FNDC5, SYS1,
RAB5C, SBK1, EXOC5, FLAD1, PTGFRN, USF3, PLEKHO2, UBN2, ARSB, GFPT1, IGF2BP1, KCNB1, CSRNP2, EBF3, SP1, FCRLB, GIT1, GPR155, REPS2, PIANP, SEM1, KPNA4, SPTLC2, NCOA1, KAT6A,
TENM1, DCUN1D1, RAB3D, ANGEL1, NLK, NFIB, SRRD, ACBD4, GGA1, PPL, TRIM71, WDFY2, WSCD1, ZBTB20, PSD4, TOMM40, IL1R1, TMEM9, KAT6B, PRKCA, SBF2, MEF2A, AGO1, SCN3A, NR6A1,
BCKDK, TBC1D30, FERMT1, SSH3, HIC2, GARRE1, FDXR, PKDCC, CLCN3, SPECC1, PLEKHM3, KCMF1, DIAPH1, GAD1, MROH8, ARSA, EYA4, KIF2A, AXL, NFATC2IP, DAGLA, ADAMTSL2, OCIAD2, MDN1, DCLK3,
WDTC1, TNKS, ZER1, CAMK2D, NEDD4L, KLHL18, AP2B1, SRL, UCK2, KIAA0087, MCC, KLHL24, MBD5, LMNB2, NRP2, HIF1AN, NFIX, GRIK3, LMTK2, ZMYM3, SNX13, AGO3, CHST11, WIZ, FZD5,
STRN, DKFZP761J1410, PML, SEMA5A, LPP, CHD5, IGF2BP2-AS1, LPAR3, EPHA8, SMAD5, COL23A1, KIF21B, FRK, DCUN1D5, ROR1, SPATS2L, CCDC180, SLC7A6, PGM3, ERC2, SHISAL1, TLL1, NAV2, PLEKHA8, SECISBP2,
RGS9BP, GMPPB, EDAR, CXADR, WNT2B, AGPS, CXCR5, SNX1, MKX, GAS7, CXXC1, XPO4, ARFGEF1, SH3PXD2A, PRDM1, RRP8, ABRAXAS2, PARL, CSRNP1, TMEM50B, EXOG, TOGARAM2, RALA, CSNK1G1, ADAMTS14,
SCEL, TSHZ2, ASXL2, BACE1, ELP5, NID1, CENPP, TECPR2, ANKRD52, STK10, AL590483.1, ZCCHC14, CLCN5, ADAM12, ZNF532, MEX3A, MED16, LAMC1, MTMR3, AAK1, ACAN, RGP1, ACSBG1, GIGYF1, SLC35E1,
SVIP, FANCC, RNF8, RIT1, GPC4, NDUFA7, ATL2, ATP2B1, KLHL15, TGIF2, OSBP, BRD1, PHLPP2, AREL1, NCBP3, LBR, PELI3, TRPM6, CNTFR, TGM2, TSKU, NDUFAF4, PCBP2, ZC3H8, SH2D4A,
PPM1D, BSND, DVL3, AQR, NLN, AKAP5, NEUROD2, DCHS1, CTD-2207O23.12, COL26A1, FAM20B, ARHGAP19-SLIT1, DDI2, PHB2, NUDT21, CBX5, PDLIM2, PIAS2, CELF2, TENT5C, SMG6, NKAP, NET1, TYSND1, LRIG2,
NAPRT, PLAG1, TSHZ1, MYO1E, TNFSF8, NOVA2, SEMA6A, ANK3, MOCS1, AGO4, KCTD3, BCL2L12, SCML2, CRTC1, EPB41L1, MMP16, CLSPN, PACS1, PLEKHA6, WDR55, ARPC4-TTLL3, BNIP3L, TP53INP1, EIF5, PIGV,
LIG3, ABI2, NOL4L, MRPL45, RRP12
